Organism: Mus musculus
Source: Alliance of Genome Resources disease annotations
Evidence codes: IEA electronic annotation

Associated genes (73):
- Cyp2b19 (cytochrome P450, family 2, subfamily b, polypeptide 19): implicated via orthology, IEA based on CYP2B6 (Hsa)
- Npy5r (neuropeptide Y receptor Y5): implicated via orthology, IEA based on NPY5R (Hsa)
- Comt (catechol-O-methyltransferase): implicated via orthology, IEA based on COMT (Hsa)
- Crhr1 (corticotropin releasing hormone receptor 1): marker via orthology, IEA based on Crhr1 (Rno)
- Ngf (nerve growth factor): marker via orthology, IEA based on NGF (Hsa)
- Abcb1b (ATP-binding cassette, sub-family B member 1B): implicated via orthology, IEA based on ABCB1 (Hsa)
- Bche (butyrylcholinesterase): marker via orthology, IEA based on BCHE (Hsa)
- Chrm2 (cholinergic receptor, muscarinic 2, cardiac): implicated via orthology, IEA based on CHRM2 (Hsa)
- Cyp2c39 (cytochrome P450, family 2, subfamily c, polypeptide 39): implicated via orthology, IEA based on CYP2C19 (Hsa)
- Cyp2c38 (cytochrome P450, family 2, subfamily c, polypeptide 38): implicated via orthology, IEA based on CYP2C19 (Hsa)
- Abcb1a (ATP-binding cassette, sub-family B member 1A): implicated via orthology, IEA based on ABCB1 (Hsa)
- Gria2 (glutamate receptor, ionotropic, AMPA2 (alpha 2)): marker via orthology, IEA based on Gria2 (Rno)
- Atp2b1 (ATPase, Ca++ transporting, plasma membrane 1): marker via orthology, IEA based on Atp2b1 (Rno)
- Tph2 (tryptophan hydroxylase 2): implicated via orthology, IEA based on TPH2 (Hsa)
- Fas (Fas cell surface death receptor): marker via orthology, IEA based on Fas (Rno)
- Arrb2 (arrestin, beta 2): implicated via orthology, IEA based on ARRB2 (Hsa)
- Pdyn (prodynorphin): implicated via orthology, IEA based on PDYN (Hsa)
- Npy1r (neuropeptide Y receptor Y1): implicated via orthology, IEA based on NPY1R (Hsa)
- Cyp2b10 (cytochrome P450, family 2, subfamily b, polypeptide 10): implicated via orthology, IEA based on CYP2B6 (Hsa)
- Aldh2 (aldehyde dehydrogenase 2, mitochondrial): implicated via orthology, IEA based on ALDH2 (Hsa)
- Gabrb3 (GABRB3, gamma-aminobutyric acid type A receptor subunit beta 3): implicated via orthology, IEA based on GABRB3 (Hsa)
- Cnr1 (cannabinoid receptor 1): implicated via orthology, IEA based on CNR1 (Hsa)
- Akt1 (Akt serine/threonine kinase 1): implicated via orthology, IEA based on Akt1 (Rno)
- Oprl1 (opioid receptor-like 1): implicated via orthology, IEA based on OPRL1 (Hsa); IEA based on Oprl1 (Rno)
- Tnf (tumor necrosis factor): marker via orthology, IEA based on Tnf (Rno)
- Crhbp (corticotropin releasing hormone binding protein): implicated via orthology, IEA based on CRHBP (Hsa)
- Fosb (Fos B proto-oncogene, AP-1 transcription factor subunit): marker via orthology, IEA based on Fosb (Rno) | implicated via orthology, IEA based on Fosb (Rno)
- Ntrk2 (neurotrophic tyrosine kinase, receptor, type 2): implicated via orthology, IEA based on NTRK2 (Hsa)
- Cyp2b9 (cytochrome P450, family 2, subfamily b, polypeptide 9): implicated via orthology, IEA based on CYP2B6 (Hsa)
- Cyp2b23 (cytochrome P450, family 2, subfamily b, polypeptide 23): implicated via orthology, IEA based on CYP2B6 (Hsa)
- Cyp2c29 (cytochrome P450, family 2, subfamily c, polypeptide 29): implicated via orthology, IEA based on CYP2C19 (Hsa)
- Gria1 (glutamate receptor, ionotropic, AMPA1 (alpha 1)): marker via orthology, IEA based on GRIA1 (Hsa), Gria1 (Rno)
- Kcnj6 (potassium inwardly-rectifying channel, subfamily J, member 6): implicated via orthology, IEA based on KCNJ6 (Hsa)
- Oprm1 (opioid receptor, mu 1): implicated via orthology, IEA based on OPRM1 (Hsa)
- Grm5 (glutamate receptor, metabotropic 5): implicated via orthology, IEA based on Grm5 (Rno)
- Drd3 (dopamine receptor D3): marker via orthology, IEA based on Drd3 (Rno)
- Grin2b (glutamate receptor, ionotropic, NMDA2B (epsilon 2)): marker via orthology, IEA based on Grin2b (Rno)
- Bdnf (brain derived neurotrophic factor): marker via orthology, IEA based on BDNF (Hsa)
- Ache (acetylcholinesterase): implicated via orthology, IEA based on ACHE (Hsa)
- Penk (preproenkephalin): implicated via orthology, IEA based on Penk (Rno)
- Th (tyrosine hydroxylase): implicated via orthology, IEA based on TH (Hsa)
- Oprd1 (opioid receptor, delta 1): implicated via orthology, IEA based on OPRD1 (Hsa)
- Pomc (pro-opiomelanocortin-alpha): marker via orthology, IEA based on Pomc (Rno)
- Gabrg2 (gamma-aminobutyric acid type A receptor, subunit gamma 2): implicated via orthology, IEA based on GABRG2 (Hsa)
- Drd4 (dopamine receptor D4): implicated via orthology, IEA based on DRD4 (Hsa)
- Hcrt (hypocretin): implicated via orthology, IEA based on HCRT (Hsa)
- Ttc12 (tetratricopeptide repeat domain 12): implicated via orthology, IEA based on TTC12 (Hsa)
- Drd1 (dopamine receptor D1): marker via orthology, IEA based on Drd1 (Rno)
- Htr3a (5-hydroxytryptamine (serotonin) receptor 3A): implicated via orthology, IEA based on HTR3A (Hsa)
- Cyp2c37 (cytochrome P450, family 2. subfamily c, polypeptide 37): implicated via orthology, IEA based on CYP2C19 (Hsa)
- Crh (corticotropin releasing hormone): marker via orthology, IEA based on Crh (Rno)
- Grm2 (glutamate receptor, metabotropic 2): implicated via orthology, IEA based on Grm2 (Rno)
- Cyp2b13 (cytochrome P450, family 2, subfamily b, polypeptide 13): implicated via orthology, IEA based on CYP2B6 (Hsa)
- Slc6a3 (solute carrier family 6 (neurotransmitter transporter, dopamine), member 3): marker via orthology, IEA based on Slc6a3 (Rno)
- Ap2m1 (adaptor-related protein complex 2, mu 1 subunit): marker via orthology, IEA based on Ap2m1 (Rno)
- Ankk1 (ankyrin repeat and kinase domain containing 1): implicated via orthology, IEA based on ANKK1 (Hsa)
- Gabbr1 (gamma-aminobutyric acid type B receptor subunit 1): implicated via orthology, IEA based on GABBR1 (Hsa)
- Drd2 (dopamine receptor D2): implicated via orthology, IEA based on DRD2 (Hsa) | marker via orthology, IEA based on Drd2 (Rno)
- Gad2 (glutamic acid decarboxylase 2): implicated via orthology, IEA based on GAD2 (Hsa)
- Gria3 (glutamate receptor, ionotropic, AMPA3 (alpha 3)): marker via orthology, IEA based on Gria3 (Rno)
- Cyp2c50 (cytochrome P450, family 2, subfamily c, polypeptide 50): implicated via orthology, IEA based on CYP2C19 (Hsa)
- Ctnnb1 (catenin beta 1): marker via orthology, IEA based on Ctnnb1 (Rno)
- Il6 (interleukin 6): marker via orthology, IEA based on Il6 (Rno)
- Abat (4-aminobutyrate aminotransferase): implicated via orthology, IEA based on Abat (Rno)
- Grin2a (glutamate receptor, ionotropic, NMDA2A (epsilon 1)): implicated via orthology, IEA based on GRIN2A (Hsa)
- Tph1 (tryptophan hydroxylase 1): implicated via orthology, IEA based on TPH1 (Hsa)
- Creb1 (cAMP responsive element binding protein 1): implicated via orthology, IEA based on CREB1 (Hsa), Creb1 (Rno)
- Oprk1 (opioid receptor, kappa 1): implicated via orthology, IEA based on OPRK1 (Hsa), Oprk1 (Rno)
- Gdnf (glial cell line derived neurotrophic factor): implicated via orthology, IEA based on GDNF (Hsa)
- Gad1 (glutamate decarboxylase 1): implicated via orthology, IEA based on GAD1 (Hsa)
- Fkbp5 (FK506 binding protein 5): implicated via orthology, IEA based on FKBP5 (Hsa)
- Nr3c1 (nuclear receptor subfamily 3, group C, member 1): implicated via orthology, IEA based on NR3C1 (Hsa)
- Adra1a (adrenergic receptor, alpha 1a): implicated via orthology, IEA based on ADRA1A (Hsa)

Disease: heroin dependence
An opiate dependence that involves the continued use of heroin despite problems related to use of the substance.
Identifier: DOID:9976
Synonyms: heroin abuse; heroin addiction
Parent terms: is a opiate dependence
